FUNDUS DYSTROPHY, PSEUDOINFLAMMATORY, OF SORSBY
Homo sapiens, Enrichr library DisGeNET

Set type: genes associated with a disease
Resource: https://www.disgenet.org

Genes (10):
KDR, VEGFA, MMP2, C1QTNF5, TIMP1, RPE, ELN, BEST1, TIMP3, SYN3
